# Foxred2

Organism: Mus musculus
Source: miEAA, NPInter mature

microRNAs (7):
mmu-miR-133c, mmu-miR-423-3p, mmu-miR-133b-3p, mmu-miR-346-5p, mmu-miR-7b-5p, mmu-miR-486a-5p, mmu-miR-6921-5p
